Organism: Mus musculus
Source: miEAA, miRTarBase mature

microRNAs (6):
mmu-miR-181a-5p mmu-miR-344d-3p mmu-miR-344e-3p mmu-miR-369-3p mmu-miR-374b-5p mmu-miR-410-3p

microRNA set: Hoxa11
